Organism: Homo sapiens
Source: miEAA, NPInter mature

microRNAs (3):
- hsa-miR-3184-3p
- hsa-miR-331-3p
- hsa-miR-423-5p

microRNA set: NONHSAG003041
